Organism: Homo sapiens
Source: Probes & Drugs

Targets (5):
- ALDH1A1 (aldehyde dehydrogenase 1 family member A1): biochemical pActivity 4.35
- KDM4E (lysine demethylase 4E): biochemical pActivity 4.45
- LMNA (lamin A/C): biochemical pActivity 8.35
- MAPT (microtubule associated protein tau): biochemical pActivity 4.65
- RORC (RAR related orphan receptor C): biochemical pActivity 4.9

Compound: PD230907
